Organism: Mus musculus
Source: Alliance of Genome Resources curated wild-type expression (part 6 of 6)
Aspect: anatomical structure

Genes expressed here, continued:
- Ankrd6: (TS22, RNA in situ) PMID:34321999
- Polr2k (polymerase (RNA) II (DNA directed) polypeptide K): (TS22, RNA in situ) PMID:19521500
- Nudt19: (TS22, RNA in situ) PMID:34321999
- Samd4b: (TS20, RNA in situ) PMID:26609159; (TS21, immunohistochemistry) PMID:26609159; 1 more
- Boc (BOC cell adhesion associated, oncogene regulated): (TS20, RNA in situ) PMID:18799682; (TS22, RNA in situ) PMID:18799682; 1 more
- Sema3a: (TS22, RNA in situ) PMID:21862448; (TS22, RNA in situ) PMID:34321999
- Rnf2: (TS22, RNA in situ) PMID:34321999; (TS22, RNA in situ) PMID:30186101; 1 more
- Kat7: (TS22, RNA in situ) PMID:30186101; (TS22, RNA in situ) PMID:34321999
- Mcm7: (TS22, RNA in situ) PMID:16420439; (TS22, RNA in situ) PMID:34321999; 2 more
- Shisa2: (TS22, RNA in situ) PMID:34321999
- Unk: (TS23, immunohistochemistry) PMID:25737280
- Smox: (TS22, RNA in situ) PMID:34321999
- Epha5: (TS22, RNA in situ) PMID:20436479; (TS20, RNA in situ) PMID:20436479; 1 more
- Hnrnph2: (TS22, RNA in situ) PMID:34321999
- Dact1 (dishevelled-binding antagonist of beta-catenin 1): (TS22, RNA in situ) PMID:16881060
- Flot2: (TS22, immunohistochemistry) PMID:21068336
- Cul1: (TS22, RNA in situ) PMID:19521500; (TS22, RNA in situ) PMID:34321999
- Nanos1: (TS21, RNA in situ) PMID:26609159; (TS25, immunohistochemistry) PMID:26609159; 1 more
- 2310067E19Rik: (TS22, RNA in situ) PMID:34321999
- Ddx19b: (TS22, RNA in situ) PMID:34321999
- Ryr1: (TS21, immunohistochemistry) PMID:11860456; (TS20, immunohistochemistry) PMID:11860456
- Rlbp1: (TS22, immunohistochemistry) PMID:21996446; (TS22, RNA in situ) PMID:21996446; 1 more
- Gbe1: (TS22, RNA in situ) PMID:21862448
- Igsf11: (TS22, RNA in situ) PMID:19521500
- Ncaph: (TS22, RNA in situ) PMID:34321999
- Pbx1: (TS24, RNA in situ) PMID:20436479; (TS20, RNA in situ) PMID:20436479; 2 more
- Rtl8a: (TS22, RNA in situ) PMID:34321999
- Sgtb: (TS22, RNA in situ) PMID:34321999
- Caln1: (TS22, RNA in situ) PMID:20798045
- Nr2f2: (TS22, immunohistochemistry) PMID:19160499; (TS21, RNA in situ) PMID:8804707; 2 more
- Wdr5: (TS22, RNA in situ) PMID:30186101; (TS22, RNA in situ) PMID:34321999
- Ern1: (TS20, immunohistochemistry) PMID:38849354; (TS22, immunohistochemistry) PMID:38849354
- Eif4g2: (TS22, RNA in situ) PMID:34321999
- Sap30: (TS22, RNA in situ) PMID:34321999
- Slc35b2: (TS22, RNA in situ) PMID:34321999
- Crebbp (CREB binding protein): (TS22, RNA in situ) PMID:30186101; (TS22, RNA in situ) PMID:34321999
- Kbtbd4: (TS23, RNA in situ) PMID:21267068; (TS22, RNA in situ) PMID:19521500
- Ralgps2: (TS22, RNA in situ) PMID:34321999
- Rmp64: (TS22, RNA in situ) PMID:34321999
- Wsb2: (TS22, RNA in situ) PMID:34321999
- Mrpl24: (TS22, RNA in situ) PMID:34321999
- Coro1c: (TS24, immunohistochemistry) PMID:15813925; (TS22, RNA in situ) PMID:34321999
- Mir92-1: (TS24, RNA in situ) PMID:30578296; (TS20, RNA in situ) PMID:30578296; 1 more
- Timm50: (TS22, RNA in situ) PMID:34321999
- Col18a1: (TS22, RNA in situ) PMID:34321999
- Kdm5d (lysine demethylase 5D): (TS22, RNA in situ) PMID:34321999; (TS22, RNA in situ) PMID:30186101
- Nanos2 (nanos C2HC-type zinc finger 2): (TS20, RNA in situ) PMID:26609159
- Sst: (TS22, RNA in situ) PMID:17953485
- Mbd4: (TS22, RNA in situ) PMID:30186101; (TS22, RNA in situ) PMID:34321999
- Ino80: (TS22, RNA in situ) PMID:30186101; (TS22, RNA in situ) PMID:34321999
- Stau2: (TS21, immunohistochemistry) PMID:34345913; (TS23, immunohistochemistry) PMID:34345913; 1 more
- Msl3: (TS22, RNA in situ) PMID:34321999
- Rps8 (ribosomal protein S8): (TS22, RNA in situ) PMID:34321999
- Rax: (TS20, RNA in situ) PMID:20436479; (TS22, RNA in situ) PMID:20436479; 1 more
- Sec61a1: (TS22, RNA in situ) PMID:19521500
- Dtymk: (TS22, RNA in situ) PMID:34321999
- Tenm1: (TS22, RNA in situ) PMID:34321999
- Naa38: (TS22, RNA in situ) PMID:34321999
- Mboat2: (TS22, RNA in situ) PMID:34321999
- Haus1: (TS22, RNA in situ) PMID:34321999
- Nhlh2: (TS22, RNA in situ) PMID:20436479; (TS20, RNA in situ) PMID:20436479; 1 more
- Cfap418 (cilia and flagella associated protein 418): (TS22, RNA in situ) PMID:34321999
- Snx17: (TS22, RNA in situ) PMID:34321999
- Epha7: (TS22, RNA in situ) PMID:34321999; (TS22, RNA in situ) PMID:19521500
- Plcxd2: (TS22, RNA in situ) PMID:34321999
- Inppl1: (TS22, RNA in situ) PMID:34321999; (TS23, RNA in situ) PMID:10610720
- Stk38: (TS22, RNA in situ) PMID:34321999
- Rab24: (TS22, RNA in situ) PMID:34321999
- Ralb: (TS22, RNA in situ) PMID:34321999
- Cbx4: (TS21, RNA in situ) PMID:16786585; (TS22, RNA in situ) PMID:30186101; 1 more
- Eps15: (TS22, immunohistochemistry) PMID:10906484; (TS22, RNA in situ) PMID:34321999
- Vamp3: (TS22, RNA in situ) PMID:34321999
- Htra1: (TS22, RNA in situ) PMID:34321999
- Fstl5 (follistatin-like 5): (TS22, RNA in situ) PMID:21862448; (TS22, RNA in situ) PMID:34321999
- Hk1: (TS22, RNA in situ) PMID:34321999
- Bptf: (TS22, RNA in situ) PMID:30186101; (TS22, RNA in situ) PMID:34321999
- Kctd11: (TS24, RNA in situ) PMID:12186855
- Gdi1: (TS22, RNA in situ) PMID:34321999
- Rybp (RING1 and YY1 binding protein): (TS22, RNA in situ) PMID:30186101; (TS22, RNA in situ) PMID:34321999
- Psmd14: (TS22, RNA in situ) PMID:34321999
- Mir5130: (TS20, RNA in situ) PMID:30578296; (TS21, RNA in situ) PMID:30578296; 2 more
- Utp11: (TS22, RNA in situ) PMID:34321999
- Nup50: (TS22, RNA in situ) PMID:19521500
- Necab3: (TS22, RNA in situ) PMID:34321999
- Wdhd1: (TS22, RNA in situ) PMID:34321999
- Tgif1: (TS22, RNA in situ) PMID:34321999; (TS22, RNA in situ) PMID:19521500
- Lpar6: (TS22, RNA in situ) PMID:34321999
- Rpl35a (ribosomal protein L35A): (TS22, RNA in situ) PMID:34321999; (TS22, RNA in situ) PMID:19521500
- Cpsf6: (TS22, RNA in situ) PMID:34321999
- Rtn4r: (TS22, immunohistochemistry) PMID:24449409
- Zfp599: (TS22, RNA in situ) PMID:34321999
- Osgin2 (oxidative stress induced growth inhibitor family member 2): (TS22, RNA in situ) PMID:34321999
- Synrg: (TS22, RNA in situ) PMID:34321999
- Zswim6: (TS22, RNA in situ) PMID:20436479; (TS20, RNA in situ) PMID:20436479; 1 more
- Psmc1: (TS22, RNA in situ) PMID:34321999
- Akt2: (TS24, immunohistochemistry) PMID:15456827
- Zfp354c: (TS22, RNA in situ) PMID:34321999
- Mns1 (meiosis-specific nuclear structural protein 1): (TS22, RNA in situ) PMID:34321999
- Rad51b: (TS22, RNA in situ) PMID:34321999
- Map1b: (TS24, immunohistochemistry) PMID:10064880
- Top2a: (TS22, RNA in situ) PMID:21862448; (TS22, RNA in situ) PMID:19521500; 1 more
- Sptan1: (TS22, RNA in situ) PMID:34321999
- Eif4ebp1: (TS22, immunohistochemistry) PMID:36482253; (TS20, immunohistochemistry) PMID:36482253; 2 more
- Ywhag (tyrosine 3-monooxygenase/tryptophan 5-monooxygenase activation protein, gamma polypeptide): (TS22, RNA in situ) PMID:34321999
- Adcyap1 (adenylate cyclase activating polypeptide 1): (TS24, RNA in situ) PMID:20436479; (TS20, RNA in situ) PMID:20436479; 2 more
- Ppp1r13l: (TS24, immunohistochemistry) PMID:37284462; (TS20, immunohistochemistry) PMID:37284462; 1 more
- Prkd3: (TS22, RNA in situ) PMID:34321999; (TS22, RNA in situ) PMID:16377259
- Ttf2: (TS22, RNA in situ) PMID:34321999
- Mapk12 (mitogen-activated protein kinase 12): (TS22, RNA in situ) PMID:34321999
- Farp2: (TS22, RNA in situ) PMID:12935915; (TS24, RNA in situ) PMID:12935915; 1 more
- Pdxdc1: (TS22, RNA in situ) PMID:34321999
- Eif3c: (TS22, RNA in situ) PMID:19521500
- 9130401M01Rik: (TS22, RNA in situ) PMID:34321999
- Eed: (TS22, RNA in situ) PMID:30186101; (TS22, RNA in situ) PMID:34321999; 1 more
- Inpp5e: (TS22, RNA in situ) PMID:34321999
- Csnk1g1: (TS22, RNA in situ) PMID:34321999
- Wdr1: (TS22, RNA in situ) PMID:19521500
- C130026L21Rik: (TS22, RNA in situ) PMID:34321999
- Rpl10a: (TS22, RNA in situ) PMID:19521500
- Caml: (TS22, RNA in situ) PMID:34321999
- Slc35b3: (TS22, RNA in situ) PMID:19521500
- Pir (pirin): (TS22, RNA in situ) PMID:34321999
- Nudc: (TS23, immunohistochemistry) PMID:11734602
- Vasn: (TS22, RNA in situ) PMID:34321999
- Pask (PAS domain containing serine/threonine kinase): (TS22, RNA in situ) PMID:34321999
- Pcsk6: (TS22, RNA in situ) PMID:34321999
- Pou2f2: (TS22, RNA in situ) PMID:20436479; (TS20, RNA in situ) PMID:20436479; 1 more
- Tspan7: (TS22, RNA in situ) PMID:34321999
- Plagl2: (TS22, RNA in situ) PMID:34321999; (TS23, RNA in situ) PMID:16193498; 1 more
- Ypel2: (TS24, RNA in situ) PMID:20436479; (TS22, RNA in situ) PMID:20436479; 1 more
- Fgfr3: (TS22, RNA in situ) PMID:18725516; (TS22, RNA in situ) PMID:34321999
- Septin5 (septin 5): (TS22, RNA in situ) PMID:34321999
- Rbm12: (TS22, RNA in situ) PMID:34321999
- Tmem9: (TS22, RNA in situ) PMID:34321999
- Mir9-2: (TS24, RNA in situ) PMID:28790189; (TS22, RNA in situ) PMID:28790189
- Jag1 (jagged 1): (TS22, immunohistochemistry) PMID:29141232; (TS20, immunohistochemistry) PMID:29141232
- Asrgl1: (TS23, RNA in situ) PMID:21267068; (TS22, RNA in situ) PMID:34321999
- Cpne2: (TS23, RNA in situ) PMID:21267068
- Bmper: (TS24, RNA in situ) PMID:20436479; (TS20, RNA in situ) PMID:20436479; 1 more
- Pirb: (TS22, immunohistochemistry) PMID:24449409
- Dck: (TS22, RNA in situ) PMID:34321999
- Eprs1: (TS22, RNA in situ) PMID:34321999
- Rexo2 (RNA exonuclease 2): (TS22, RNA in situ) PMID:34321999
- Tox3: (TS22, RNA in situ) PMID:34321999
- Setd1b: (TS22, RNA in situ) PMID:34321999
- Sptbn1: (TS22, RNA in situ) PMID:34321999; (TS22, RNA in situ) PMID:19521500
- Tcf3: (TS22, RNA in situ) PMID:34321999
- Mapk6: (TS22, RNA in situ) PMID:34321999
- Anapc7: (TS22, RNA in situ) PMID:34321999
- Wdr62: (TS22, RNA in situ) PMID:20729831; (TS22, RNA in situ) PMID:34321999; 4 more
- Meg3: (TS22, RNA in situ) PMID:34321999
- Tmem74b: (TS22, RNA in situ) PMID:34321999
- Sema6a (sema domain, transmembrane domain (TM), and cytoplasmic domain, (semaphorin) 6A): (TS24, RNA in situ) PMID:20436479; (TS22, RNA in situ) PMID:20436479; 1 more
- Snx3: (TS23, RNA in situ) PMID:20817026; (TS23, RNA in situ) PMID:21267068
- Phldb2: (TS22, RNA in situ) PMID:34321999
- Cdh2: (TS20, immunohistochemistry) PMID:22542185; (TS22, RNA in situ) PMID:34321999; 1 more
- Ncaph2: (TS22, RNA in situ) PMID:34321999
- F2r: (TS20, RNA in situ) PMID:20436479; (TS24, RNA in situ) PMID:20436479; 2 more
- Bcl7a: (TS22, RNA in situ) PMID:30186101; (TS22, RNA in situ) PMID:34321999
- Arid2: (TS22, RNA in situ) PMID:30186101; (TS22, RNA in situ) PMID:34321999
- Crmp1: (TS22, RNA in situ) PMID:34321999
- Dync2i2: (TS22, RNA in situ) PMID:19521500
- Bckdhb: (TS22, RNA in situ) PMID:34321999
- Rps20 (ribosomal protein S20): (TS22, RNA in situ) PMID:19521500
- Bsg: (TS22, RNA in situ) PMID:19521500; (TS21, RNA in situ) PMID:9572580
- Scpep1: (TS22, RNA in situ) PMID:34321999
- H3f3b: (TS22, RNA in situ) PMID:19521500; (TS22, RNA in situ) PMID:34321999
- Ncam1: (TS20, immunohistochemistry) PMID:12798291; (TS20, immunohistochemistry) PMID:1723996; 1 more
- Kif20b (kinesin family member 20B): (TS22, immunohistochemistry) PMID:23864681; (TS21, immunohistochemistry) PMID:23864681; 1 more
- Dnmt1: (TS22, RNA in situ) PMID:30186101; (TS22, RNA in situ) PMID:34321999
- Mad2l1: (TS22, RNA in situ) PMID:34321999
- Zhx2: (TS23, immunohistochemistry) PMID:19515908; (TS22, immunohistochemistry) PMID:19515908; 3 more
- Usp38: (TS22, RNA in situ) PMID:34321999
- Rad54l (RAD54 like (S. cerevisiae)): (TS22, RNA in situ) PMID:34321999
- Hebp2: (TS22, RNA in situ) PMID:34321999
- Gstm5: (TS22, RNA in situ) PMID:21862448
- Kcnip3: (TS22, RNA in situ) PMID:34321999
- Ptma (prothymosin alpha): (TS24, RNA in situ) PMID:8866647
- Adk: (TS24, immunohistochemistry) PMID:33863781; (TS22, RNA in situ) PMID:34321999
- Zfp383: (TS22, RNA in situ) PMID:34321999
- Ezh2: (TS22, RNA in situ) PMID:30186101; (TS22, RNA in situ) PMID:34321999
- Rps5 (ribosomal protein S5): (TS23, immunohistochemistry) PMID:36482253; (TS20, immunohistochemistry) PMID:36482253
- Srgap3: (TS22, RNA in situ) PMID:34321999; (TS24, RNA in situ) PMID:19137586; 1 more
- Gabarapl1: (TS22, RNA in situ) PMID:34321999
- Eomes: (TS23, knock-in reporter) PMID:19830823; (TS22, immunohistochemistry) PMID:23160044; 43 more
- Ube3b (ubiquitin protein ligase E3B): (TS20, RNA in situ) PMID:23200864; (TS22, RNA in situ) PMID:23200864; 1 more
- Pde2a: (TS22, RNA in situ) PMID:34321999
- Iqgap2: (TS22, RNA in situ) PMID:34321999
- Spc25: (TS22, RNA in situ) PMID:20436479; (TS22, RNA in situ) PMID:34321999; 2 more
- Eme1: (TS22, RNA in situ) PMID:34321999
- Mybl2: (TS22, RNA in situ) PMID:34321999
- Cdc42: (TS22, RNA in situ) PMID:34321999
- Paqr8: (TS22, RNA in situ) PMID:34321999
- Nxph4: (TS22, RNA in situ) PMID:34321999
- Vldlr: (TS22, immunohistochemistry) PMID:12586425; (TS23, immunohistochemistry) PMID:12586425; 2 more
- Cpsf4: (TS22, RNA in situ) PMID:21862448
- Fut4: (TS20, immunohistochemistry) PMID:23615909; (TS21, immunohistochemistry) PMID:21385876; 3 more
- Efna5: (TS22, RNA in situ) PMID:34321999; (TS22, RNA in situ) PMID:19521500
- Hdac6: (TS22, RNA in situ) PMID:30186101; (TS22, RNA in situ) PMID:34321999
- Churc1: (TS22, RNA in situ) PMID:34321999
- Sfpq: (TS22, RNA in situ) PMID:34321999
- Tmcc3: (TS22, RNA in situ) PMID:34321999; (TS22, RNA in situ) PMID:20436479; 2 more
- Cacng2: (TS22, RNA in situ) PMID:34321999
- Hsp90b1: (TS22, RNA in situ) PMID:34321999
- Dpy30: (TS22, RNA in situ) PMID:34321999; (TS22, RNA in situ) PMID:30186101
- Neurl3: (TS22, RNA in situ) PMID:34321999
- Gli3: (TS23, RNA in situ) PMID:11748155; (TS20, RNA in situ) PMID:16957084; 5 more
- Baz2b: (TS22, RNA in situ) PMID:30186101; (TS22, RNA in situ) PMID:34321999
- Plxna2: (TS21, RNA in situ) PMID:11241833; (TS22, RNA in situ) PMID:34321999; 2 more
- Rab23: (TS25, immunohistochemistry) PMID:29420702; (TS23, immunohistochemistry) PMID:29420702
- Slc27a1: (TS22, RNA in situ) PMID:34321999
- Clca2: (TS22, RNA in situ) PMID:21862448
- Nup133: (TS22, RNA in situ) PMID:34321999
- Gpc3: (TS22, RNA in situ) PMID:34321999
- Il1rap: (TS20, RNA in situ) PMID:20436479; (TS22, RNA in situ) PMID:20436479; 1 more
- Grik2: (TS22, RNA in situ) PMID:34321999
- Pttg1: (TS22, RNA in situ) PMID:16420439; (TS24, RNA in situ) PMID:16420439; 1 more
- Ogdh: (TS22, RNA in situ) PMID:19521500
- Litaf: (TS22, RNA in situ) PMID:34321999
- Prokr1: (TS22, RNA in situ) PMID:34321999
- Slc23a2: (TS20, RNA in situ) PMID:27596508; (TS21, RNA in situ) PMID:27596508; 2 more
- Mrpl15: (TS22, RNA in situ) PMID:19521500
- Erbin: (TS22, RNA in situ) PMID:21862448; (TS22, RNA in situ) PMID:34321999
- Bpgm (2,3-bisphosphoglycerate mutase): (TS22, RNA in situ) PMID:34321999
- Gfap: (TS24, immunohistochemistry) PMID:12649319
- Usp9x: (TS22, RNA in situ) PMID:34321999
- Pidd1: (TS22, RNA in situ) PMID:34321999
- Rfx4: (TS22, RNA in situ) PMID:34321999
- Cse1l: (TS23, RNA in situ) PMID:21267068
- Trp53i11: (TS22, RNA in situ) PMID:34321999
- Pkm: (TS22, RNA in situ) PMID:34321999; (TS22, RNA in situ) PMID:19521500
- Smad5: (TS22, RNA in situ) PMID:34321999
- Usp49: (TS22, RNA in situ) PMID:34321999
- Mki67 (antigen identified by monoclonal antibody Ki 67): (TS21, immunohistochemistry) PMID:20724472; (TS21, immunohistochemistry) PMID:30201687; 31 more
- Actr3b: (TS22, RNA in situ) PMID:34321999
- Pnn (pinin): (TS22, immunohistochemistry) PMID:16427813; (TS21, immunohistochemistry) PMID:16427813; 3 more
- Cntfr: (TS22, immunohistochemistry) PMID:12629177; (TS20, RNA in situ) PMID:20436479; 2 more
- Cdk7 (cyclin dependent kinase 7): (TS21, immunohistochemistry) PMID:27411104; (TS23, immunohistochemistry) PMID:27411104
- Ube3a (ubiquitin protein ligase E3A): (TS22, RNA in situ) PMID:34321999
- Lats1: (TS22, RNA in situ) PMID:34321999
- Txnrd1: (TS22, RNA in situ) PMID:34321999
- Elk4: (TS22, RNA in situ) PMID:34321999
- Senp5: (TS21, immunohistochemistry) PMID:34988397; (TS24, immunohistochemistry) PMID:34988397
- Cntn6: (TS22, RNA in situ) PMID:34321999
- Fgf2: (TS22, immunohistochemistry) PMID:9687490
- Rnf122: (TS22, RNA in situ) PMID:34321999
- Rnf7: (TS24, knock-in reporter) PMID:30269386
- Col5a2: (TS22, RNA in situ) PMID:34321999
- Prmt6: (TS22, RNA in situ) PMID:34321999
- Mir34b (microRNA 34b): (TS22, RT-PCR) PMID:27707753; (TS22, RNA in situ) PMID:27707753
- Cenpn: (TS22, RNA in situ) PMID:34321999
- Srsf11: (TS22, RNA in situ) PMID:23818142; (TS22, RNA in situ) PMID:34321999
- Ackr4: (TS23, RNA in situ) PMID:21267068
- Map2k6: (TS22, RNA in situ) PMID:34321999
- Arfgef2: (TS20, RNA in situ) PMID:16320251; (TS24, immunohistochemistry) PMID:16320251; 2 more
- Ccna2: (TS22, RNA in situ) PMID:34321999; (TS20, immunohistochemistry) PMID:20863901
- Cdca2: (TS22, RNA in situ) PMID:19521500; (TS22, RNA in situ) PMID:34321999; 1 more
- Csk: (TS25, immunohistochemistry) PMID:41173393
- Cln5: (TS23, RNA in situ) PMID:15207259
- Dpysl4: (TS22, RNA in situ) PMID:20798045; (TS22, RNA in situ) PMID:34321999
- Zfp207: (TS22, RNA in situ) PMID:34321999
- Atg5: (TS20, immunohistochemistry) PMID:25227738; (TS23, immunohistochemistry) PMID:25227738
- Kpnb1: (TS22, RNA in situ) PMID:34321999
- Pacsin2: (TS22, RNA in situ) PMID:34321999
- Mrpl51: (TS22, RNA in situ) PMID:34321999
- Api5: (TS22, RNA in situ) PMID:34321999
- Zc3h12a: (TS24, immunohistochemistry) PMID:27523618; (TS21, immunohistochemistry) PMID:27523618; 2 more
- Hsd17b12: (TS22, RNA in situ) PMID:34321999
- Sfxn1: (TS22, RNA in situ) PMID:34321999
- Sltm: (TS22, RNA in situ) PMID:34321999
- Ptprd (protein tyrosine phosphatase receptor type D): (TS21, immunohistochemistry) PMID:31914388; (TS22, RNA in situ) PMID:34321999
- Iftap: (TS22, RNA in situ) PMID:34321999
- Casp6: (TS22, RNA in situ) PMID:34321999
- Chd3: (TS22, RNA in situ) PMID:30186101; (TS22, RNA in situ) PMID:34321999
- Lama1: (TS22, RNA in situ) PMID:34321999
- Nkx2-2 (NK2 homeobox 2): (TS24, RNA in situ) PMID:20436479; (TS22, RNA in situ) PMID:20436479; 1 more
- Stc1: (TS22, RNA in situ) PMID:34321999
- Gltp: (TS22, RNA in situ) PMID:34321999
- Gpc4: (TS22, RNA in situ) PMID:34321999; (TS21, RNA in situ) PMID:7657705
- Bcat1: (TS22, RNA in situ) PMID:19521500; (TS22, RNA in situ) PMID:17150414; 1 more
- Ing1: (TS22, RNA in situ) PMID:34321999
- Psen1: (TS22, RNA in situ) PMID:34321999
- Dlk1: (TS22, RNA in situ) PMID:20436479; (TS20, RNA in situ) PMID:20436479; 1 more
- Pcdhgc3: (TS22, RNA in situ) PMID:34321999
- Slc17a5 (solute carrier family 17 (anion/sugar transporter), member 5): (TS23, immunohistochemistry) PMID:16023578
- Igfbpl1 (insulin-like growth factor binding protein-like 1): (TS22, RNA in situ) PMID:34321999; (TS22, RNA in situ) PMID:17175204
- Spag9: (TS22, RNA in situ) PMID:34321999
- Pex5: (TS22, RNA in situ) PMID:34321999
- Snx5: (TS22, RNA in situ) PMID:34321999
- Casp9: (TS22, RNA in situ) PMID:34321999
- Ptpn12: (TS22, RNA in situ) PMID:34321999
- Hadh: (TS22, RNA in situ) PMID:34321999
- Cdkn2c: (TS22, RNA in situ) PMID:34321999
- Id3: (TS22, RNA in situ) PMID:34321999
- Col22a1: (TS22, RNA in situ) PMID:20436479; (TS24, RNA in situ) PMID:20436479; 1 more
- Cep104 (centrosomal protein 104): (TS22, RNA in situ) PMID:34321999
- Kif21a: (TS22, RNA in situ) PMID:34321999
- Cbx1: (TS22, RNA in situ) PMID:34321999; (TS22, RNA in situ) PMID:30186101
- Sugp2: (TS22, RNA in situ) PMID:34321999; (TS22, RNA in situ) PMID:23818142
- Exosc5: (TS22, RNA in situ) PMID:33462115
- Ucma: (TS22, RNA in situ) PMID:34321999
- Dtl: (TS22, RNA in situ) PMID:34321999
- Aldh1l1: (TS22, RNA in situ) PMID:34321999
- Plppr1: (TS22, RNA in situ) PMID:16144631; (TS23, RNA in situ) PMID:16144631
- Igsf8: (TS22, RNA in situ) PMID:34321999; (TS21, RNA in situ) PMID:12595239
- Dclk1: (TS25, RNA in situ) PMID:18075264; (TS24, RNA in situ) PMID:18075264; 3 more
- Egfr: (TS24, immunohistochemistry) PMID:16766711; (TS22, immunohistochemistry) PMID:35013230
- Gcsh: (TS22, RNA in situ) PMID:34321999
- Ctnnb1: (TS22, RNA in situ) PMID:34321999; (TS22, RNA in situ) PMID:20436479; 13 more
- Alg8: (TS22, RNA in situ) PMID:34321999
- Ticrr: (TS22, RNA in situ) PMID:34321999
- Ptms: (TS22, RNA in situ) PMID:34321999
- Cstf2: (TS22, RNA in situ) PMID:34321999
- Slc35b4: (TS22, RNA in situ) PMID:20798045
- Smc1a (structural maintenance of chromosomes 1A): (TS22, RNA in situ) PMID:34321999
- Fam117b: (TS22, RNA in situ) PMID:34321999
- Ccnd1: (TS22, RNA in situ) PMID:34321999; (TS22, RNA in situ) PMID:20436479; 5 more
- Slc5a3: (TS22, RNA in situ) PMID:34321999
- Mfge8: (TS22, RNA in situ) PMID:21873192; (TS22, RNA in situ) PMID:18725516; 1 more
- Prkd1: (TS22, RNA in situ) PMID:16377259; (TS22, RNA in situ) PMID:34321999
- Mrps10: (TS22, RNA in situ) PMID:34321999
- Hey1: (TS23, RNA in situ) PMID:10415358; (TS22, RNA in situ) PMID:34321999
- Slc9a9: (TS22, RNA in situ) PMID:34321999
- Zfp57: (TS22, RNA in situ) PMID:42000103
- Epcam: (TS22, RNA in situ) PMID:34321999
- Drosha: (TS22, RNA in situ) PMID:34321999
- Aldh6a1: (TS22, RNA in situ) PMID:34321999
- Robo3: (TS21, immunohistochemistry) PMID:19366869; (TS20, RNA in situ) PMID:20436479; 2 more
- Stxbp6: (TS22, RNA in situ) PMID:21862448; (TS22, RNA in situ) PMID:34321999
- Cmc2: (TS22, RNA in situ) PMID:34321999
- Fgfr1: (TS20, RNA in situ) PMID:20436479; (TS22, RNA in situ) PMID:34321999; 5 more
- Dapk1: (TS22, RNA in situ) PMID:34321999
- Ythdf3: (TS22, RNA in situ) PMID:34321999
- Abl1: (TS22, RNA in situ) PMID:34321999
- Fam98a (family with sequence similarity 98, member A): (TS22, RNA in situ) PMID:34321999
- Npl: (TS22, RNA in situ) PMID:34321999
- Chd2: (TS22, RNA in situ) PMID:34321999; (TS22, RNA in situ) PMID:30186101
- Cep192: (TS22, RNA in situ) PMID:34321999
- Nfatc1: (TS22, RNA in situ) PMID:24352425
- Nfe2l2: (TS22, RNA in situ) PMID:34321999
- Gjb2: (TS22, RNA in situ) PMID:34321999
- Sema6d: (TS23, RNA in situ) PMID:21267068; (TS20, RNA in situ) PMID:20436479; 2 more
- Otx1: (TS26, RNA in situ) PMID:15238450; (TS22, RNA in situ) PMID:34321999; 4 more
- Tifa: (TS22, RNA in situ) PMID:21862448; (TS22, RNA in situ) PMID:34321999
- Dyrk1a: (TS22, RNA in situ) PMID:19383720; (TS22, RNA in situ) PMID:24352425; 1 more
- Id1: (TS22, RNA in situ) PMID:34321999
- Wwc1: (TS22, RNA in situ) PMID:34321999
- Mcph1 (microcephaly, primary autosomal recessive 1): (TS22, RNA in situ) PMID:34321999; (TS21, RNA in situ) PMID:21947081; 1 more
- Kank2: (TS22, RNA in situ) PMID:34321999
- Clock: (TS22, RNA in situ) PMID:34321999
- Cdk14: (TS22, RNA in situ) PMID:34321999
- Gins3: (TS22, RNA in situ) PMID:19521500; (TS22, RNA in situ) PMID:34321999
- Setx: (TS22, RNA in situ) PMID:34321999
- Eif4g1: (TS22, immunohistochemistry) PMID:25456498
- Vars1: (TS22, RNA in situ) PMID:34321999
- Ang2: (TS22, RNA in situ) PMID:21127017
- Scn1b: (TS22, RNA in situ) PMID:34321999
- Fam162a: (TS22, RNA in situ) PMID:34321999
- Cux1: (TS20, RNA in situ) PMID:8840273; (TS23, RNA in situ) PMID:15452856; 6 more
- Lyl1: (TS22, RNA in situ) PMID:34321999
- Mblac2: (TS22, RNA in situ) PMID:34321999; (TS22, RNA in situ) PMID:19521500
- Tmem132b: (TS22, RNA in situ) PMID:35690356; (TS26, RNA in situ) PMID:35690356
- Fbxl12: (TS22, RNA in situ) PMID:34321999
- Inpp5d (inositol polyphosphate-5-phosphatase D): (TS22, RNA in situ) PMID:34321999
- Pold1: (TS22, RNA in situ) PMID:34321999
- Arl6ip5: (TS22, RNA in situ) PMID:19521500; (TS22, RNA in situ) PMID:34321999
- Akr1b1: (TS22, RNA in situ) PMID:34321999
- Zdhhc2: (TS22, RNA in situ) PMID:21862448; (TS22, RNA in situ) PMID:34321999; 1 more
- Crym: (TS22, RNA in situ) PMID:20436479; (TS24, RNA in situ) PMID:20436479; 1 more
- Taf9: (TS22, RNA in situ) PMID:19521500
- Pak3: (TS22, immunohistochemistry) PMID:19819308; (TS23, immunohistochemistry) PMID:19819308; 5 more
- Tmsb4x: (TS22, RNA in situ) PMID:19521500; (TS22, RNA in situ) PMID:34321999
- Rbfox1: (TS23, immunohistochemistry) PMID:11471052; (TS24, immunohistochemistry) PMID:11471052
- Asb3: (TS23, RNA in situ) PMID:21267068
- Rn7sk: (TS22, RNA in situ) PMID:29091296
- Rcn1: (TS22, RNA in situ) PMID:34321999
- Ilk: (TS22, RNA in situ) PMID:34321999
- Supt16: (TS22, RNA in situ) PMID:34321999
- Adgra2: (TS22, RNA in situ) PMID:34321999
- Col2a1: (TS20, RNA in situ) PMID:1879363; (TS22, RNA in situ) PMID:19521500; 2 more
- Ogt: (TS22, RNA in situ) PMID:19521500
- 2810025M15Rik: (TS22, RNA in situ) PMID:34321999
- Phf6: (TS22, immunohistochemistry) PMID:17698420; (TS23, RNA in situ) PMID:17698420
- Metap2: (TS22, RNA in situ) PMID:34321999
- Epdr1: (TS22, RNA in situ) PMID:20436479; (TS22, RNA in situ) PMID:34321999; 2 more
- Phf10: (TS22, RNA in situ) PMID:30186101; (TS22, RNA in situ) PMID:34321999; 1 more
- Smad1: (TS23, RNA in situ) PMID:9566949; (TS22, RNA in situ) PMID:34321999
- Pipox: (TS22, RNA in situ) PMID:34321999
- Srp14: (TS22, RNA in situ) PMID:34321999
- Krit1: (TS22, RNA in situ) PMID:16455310
- Cadm1: (TS24, immunohistochemistry) PMID:15862624; (TS26, immunohistochemistry) PMID:15862624; 1 more
- Cc2d1a: (TS20, RNA in situ) PMID:16033914
- H1f2: (TS22, RNA in situ) PMID:34321999
- Ide: (TS22, RNA in situ) PMID:34321999; (TS22, RNA in situ) PMID:21862448
- Pbx3: (TS22, RNA in situ) PMID:34321999
- Nsg2: (TS22, RT-PCR) PMID:21873192; (TS22, RNA in situ) PMID:34321999
- Uaca: (TS22, RNA in situ) PMID:18725516
- Mapk8: (TS24, western) PMID:12223406
- Aldh2: (TS22, RNA in situ) PMID:34321999
- Plekha2: (TS22, RNA in situ) PMID:34321999
- Aldoc: (TS22, RNA in situ) PMID:34321999; (TS22, RNA in situ) PMID:17626619
- Kif2a: (TS24, immunohistochemistry) PMID:29077851; (TS22, RNA in situ) PMID:29229923; 5 more
- Jund: (TS22, RNA in situ) PMID:34321999
- Ddhd1: (TS22, RNA in situ) PMID:34321999
- Tcerg1: (TS22, RNA in situ) PMID:34321999
- Hmgn2: (TS21, RNA in situ) PMID:31699896; (TS20, immunohistochemistry) PMID:31699896; 7 more
- Luzp1: (TS22, RNA in situ) PMID:34321999
- Mir495: (TS24, RNA in situ) PMID:39664574
- Prune1: (TS22, RNA in situ) PMID:17033939
- Ube2e1: (TS22, RNA in situ) PMID:22783725; (TS24, RNA in situ) PMID:22783725
- Ankrd11 (ankyrin repeat domain 11): (TS24, immunohistochemistry) PMID:25556659; (TS22, RNA in situ) PMID:30186101; 2 more
- Cflar: (TS22, RNA in situ) PMID:34321999

Structure: cerebral cortex ventricular layer
Identifier: EMAPA:17547
Parent terms: is a telencephalon ventricular layer; part of cerebral cortex
